Organism: Schizosaccharomyces pombe
Source: Gene Ontology annotations
Aspect: molecular function
Evidence codes: IPI physical interaction

Genes annotated directly (1):
- clr4 (histone lysine H3-K9 methyltransferase (Suv39) Clr4): enables, IPI with hht3 (has input PR:000050220) PMID:34010645

GO term: ubiquitin-modified histone reader activity
A histone reader that recognizes a histone bearing a ubiquinated lysine residue.
Identifier: GO:0061649
Synonyms: ubiquitin modification-dependent histone binding
Parent terms: is a ubiquitin-modified protein reader activity; is a histone reader activity
